myeloid dendritic cell antigen processing and presentation
Rattus norvegicus, Gene Ontology annotations

The process in which a myeloid dendritic cell expresses antigen (peptide or lipid) on its cell surface in association with an MHC protein complex.

Identifier: GO:0002469
Parent terms: is a dendritic cell antigen processing and presentation
Aspect: biological process
Evidence codes: ISO sequence orthology

Genes annotated directly (2):
- RT1-Db1 (RT1 class II, locus Db1): involved in, ISO
- RT1-Da (RT1 class II, locus Da): involved in, ISO
